small lymph nodes
Mus musculus, Mouse Genome Informatics, Mammalian Phenotype annotations of single-gene genotypes

lymph nodes of decreased size

Identifier: MP:0002217
Synonyms: decreased lymph node size; reduced lymph node size
Parent terms: is a abnormal lymph node size
Child terms with annotated genes: lymph node hypoplasia (38); small brachial lymph nodes (2); small axillary lymph nodes (2); small cervical lymph nodes (1); lymph node atrophy (1)

Genes whose perturbation gives this phenotype (29):
- Atm (ataxia telangiectasia mutated): Atm<tm1Mfl>/Atm<tm1Mfl> PMID:11389091
- Atp6v1b2 (ATPase, H+ transporting, lysosomal V1 subunit B2): Atp6v1b2<tm1b(KOMP)Wtsi>/Atp6v1b2<+>
- Calu (calumenin): Calu<em1(IMPC)Tcp>/Calu<+>
- Ccr7 (C-C motif chemokine receptor 7): Ccr7<tm1Rfor>/Ccr7<tm1Rfor> PMID:10520991
- Coro1a (coronin, actin binding protein 1A): Coro1a<Lmb3-C57BL/6Scr>/Coro1a<Lmb3-C57BL/6Scr> PMID:17548658
- Dach2 (dachshund family transcription factor 2): Dach2<em1(IMPC)Ccpcz>/Dach2<em1(IMPC)Ccpcz>
- Dclre1c (DNA cross-link repair 1C): Dclre1c<tm2Mcow>/Dclre1c<tm2Mcow> PMID:15699179
- Eef1a2 (eukaryotic translation elongation factor 1 alpha 2): Eef1a2<wst>/Eef1a2<wst> PMID:7078649
- Flt3 (FMS-like tyrosine kinase 3): Flt3<m1Btlr>/Flt3<m1Btlr> PMID:20457904
- Fpr2 (formyl peptide receptor 2): Fpr2<tm1.2Jimw>/Fpr2<tm1.2Jimw> PMID:20200280
- Gimap5 (GTPase, IMAP family member 5): Gimap5<tm1Wlr>/Gimap5<tm1Wlr> PMID:18796632
- Gt(ROSA)26Sor (gene trap ROSA 26, Philippe Soriano): Gt(ROSA)26Sor<tm4(H1/tetO-RNAi:Ezh2)Arte>/Gt(ROSA)26Sor<+> PMID:23712803; Gt(ROSA)26Sor<tm5(H1/tetO-RNAi:Ezh2)Arte>/Gt(ROSA)26Sor<+> PMID:23712803
- Icos (inducible T cell co-stimulator): Icos<tm1Flv>/Icos<tm1Flv> PMID:11343121
- Ighm (immunoglobulin heavy constant mu): Ighm<tm1.1(IGH-2)Cog>/Ighm<tm1.1(IGH-2)Cog> PMID:20133609
- Il15 (interleukin 15): Il15<tm1Imx>/Il15<tm1Imx> PMID:10704459
- Il2rg (interleukin 2 receptor, gamma chain): Il2rg<tm1Sug>/Y PMID:8562967; Il2rg<tm1Wjl>/Y PMID:7697543
- Il7 (interleukin 7): Il7<tm1.1Mysl>/Il7<tm1.1Mysl> PMID:23657000; Il7<tm1.1Mysl>/Il7<+> PMID:23657000
- Itgal (integrin alpha L): Itgal<tm1Hogg>/Itgal<tm1Hogg> PMID:10224287; Itgal<tm1.1Mshi>/Itgal<tm1.1Mshi> PMID:20023213
- Jak3 (Janus kinase 3): Jak3<tm1Ljb>/Jak3<tm1Ljb> PMID:7481767; Jak3<tm1Flv>/Jak3<tm1Flv> PMID:8887051
- Kmt2e (lysine (K)-specific methyltransferase 2E): Kmt2e<tm1.1Hjf>/Kmt2e<tm1.1Hjf> PMID:18952892
- m1Nish: X/m1Nish PMID:23690476
- Nlk (nemo like kinase): Nlk<tm1Tbo>/Nlk<tm1Tbo> PMID:11745377
- Pik3cd (phosphatidylinositol-4,5-bisphosphate 3-kinase catalytic subunit delta): Pik3cd<tm1Jni>/Pik3cd<tm1Jni> PMID:12446777
- Prkdc (protein kinase, DNA activated, catalytic polypeptide): Prkdc<tm1Gcl>/Prkdc<tm1Gcl> PMID:9990036; Prkdc<tm1Get>/Prkdc<tm1Get> PMID:9768755
- Rag2 (recombination activating gene 2): Rag2<tm1Avla>/Rag2<tm1Avla> PMID:17476358
- Satb1 (special AT-rich sequence binding protein 1): Satb1<tm1Kos>/Satb1<tm1Kos> PMID:10716941
- Tekt1 (tektin 1): Tekt1<em1(IMPC)Ccpcz>/Tekt1<em1(IMPC)Ccpcz>
- Xrcc6 (X-ray repair cross complementing 6): Xrcc6<tm1Gcl>/Xrcc6<tm1Gcl> PMID:9294146
- Zap70 (zeta-chain (TCR) associated protein kinase): Zap70<tm1Weis>/Zap70<tm1Weis> PMID:9794398

Further genes annotated to more specific terms (37):
Arhgap45, Bcl3, Ccl21a, Ccrl2, Cd3g, Cd40lg, Chst3, Ctla4, Ctnnb1, Cytip, Dock2, Flt3l, Foxn1, Galnt1, Il15ra, Il34, Il7r, Itgb2, Lbr, Lcp2, Map3k14, Mirc33, Myc, Nckap1l, Nedd9,
Nfatc3, Sell, Sgpl1, Sit1, Slc35c1, Tk1, Tnf, Tnfsf13b, Tnfsf15, Trat1, Xrcc5, Zeb1
